# PMC4486168-pone.0131961.s006.xlsx-Sheet1-ARID3B Upregulated Genes ARID3B

Organism: Homo sapiens
Source: Enrichr library Rummagene transcription factors
Set type: gene sets mined from supplementary tables of open-access papers
Resource: https://rummagene.com/

Genes (598):
FASTKD3, PLAU, CAMK1D, H3-5, BCKDHB, RFC3, PIMREG, ATG5, SUMO1, SH3KBP1, ANO4, VWA5A, TBPL1, ATP23, NOL7, CCN1, CYRIB, ING2, SLC35G1, GAD1, H2AZ2, ITGB3, HEATR1, CALR, MASTL,
THSD1, PON2, ANK1, APOL6, NFKB1, TNFRSF10B, ATP5F1E, EHD1, TAGLN2, KIAA1549L, SACK1D, COPS2, CFLAR, SMARCA2, MRPS18C, TSPAN13, ARHGAP24, CPNE8, CD44, GABPB1, NUP205, DNM1L, TRMT11, SH2B3, GPAM,
SLCO1B7, SLC35D1, ANKMY2, NUDT7, LINS1, GPN3, IGFBP7, KBTBD2, ZMYND8, FANCI, TASOR2, ADAM19, UGT2B28, EIF2B5, OSBPL6, LRRC17, OSBPL3, PKIB, GGH, NTAQ1, CAV1, PDZK1IP1, PRELID2, CDK14, USP48,
DHTKD1, BHLHE41, NFE2L3, TIAM1, PITPNC1, DCUN1D5, H2AC8, STAU2, RFX7, BARD1, GGPS1, LETM2, MAST4, HNRNPCL1, TPST1, EMP1, ARHGAP26, TBC1D31, TCIM, LHFPL6, RAB3B, KIF15, L3MBTL1, ACTA2, H2AC4,
PID1, MYLK, GPR68, SPC25, HNMT, COL1A1, HEXIM1, PMEPA1, FXYD2, SERPINA1, PTH2R, WRNIP1, PLEKHA8, UGT2B10, SIPA1L2, CRYZ, PABIR2, PKP4, FN1, TMEM158, CFAP54, ZNF382, RAD17, IPO5, ABHD2,
SOD2, DCBLD1, NUP54, UGT2B17, FOXL1, COL1A2, H3-3A, TANK, LXN, EIF2A, HACD4, HNRNPC, LAMB1, LCLAT1, EHBP1, NT5E, ELOVL2, ESD, PTPRE, CA2, UGT2B7, WWTR1, CEP78, CENPN, AP1AR,
MOB4, KIF4B, EPSTI1, NUP153, PIGK, CAP2, ZWILCH, RASSF3, SLC2A12, MLLT3, TPM1, LPIN1, DELE1, SPATA13, APLF, RGCC, BNC2, PNRC2, ROBO1, TGOLN2, LAMB3, TRAF3, JAZF1, SSPN, EPS8,
CA12, CADPS2, GALNT1, CCDC126, SORD, RAD1, LPAR1, STEAP1, UBQLN1, SRSF7, SALL1, IL1RAP, SSH2, SRBD1, SDCCAG8, AGR2, ZCCHC10, SATB1, GBP2, GBP1, CNTLN, RPS6KA3, TMEM17, CEP55, ACSL5,
MACIR, LTBP2, GTSE1, ZFP36L2, SOX9, RGS10, FBLN1, MFSD11, RACGAP1, SERTAD2, DOCK4, CKAP2L, ARAP2, KPNB1, SATB2, SETBP1, SRSF3, RDM1, PLEKHA8P1, ARHGEF6, ARL4C, TMEM45A, GALNT10, KLF6, SLC39A11,
MED14, LGR5, BFSP1, POGLUT3, RIOK1, IRAK2, RRM2, TARDBP, IFNE, ZMPSTE24, BPGM, MSL1, TPM4, ANK2, EGR3, RBM20, NLGN1, ATP8B3, SNX10, UGT2B11, IVNS1ABP, MTSS1, ACTR6, P3H2, FGD6,
THG1L, XPO1, NFU1, WDR7, RUNX2, INO80C, ZHX3, ORC4, SRPX, TNFRSF10D, PEX3, CKAP2, AQR, LBR, TNFRSF11B, USP10, NIPAL2, SCG2, METTL4, FAM216A, STARD13, CD70, CENPU, TXNDC9, RHOF,
TUBGCP3, UGT2B15, ITPRID2, LRCH2, HOOK3, RWDD3, MARCKS, NSL1, ITGA5, PDIA3, FOSL1, NUAK1, KLHDC10, SLC8A1, MOCS2, PRCP, IQGAP3, TNFAIP3, PARP4, CHPT1, METTL25, NUP62CL, PITPNB, RFX5, LOXL2,
FKBP7, ENC1, DKK3, RAD51AP1, UGT2B4, SLCO1B1, AXL, ZKSCAN5, TBCA, BRIX1, CREBZF, CAAP1, TMTC1, ING3, ATP11B, TRAM1L1, NEIL3, HNRNPCL2, HMGN5, PBX3, PPP1CC, ANXA4, CMAS, EXTL2, PHLDA1,
UAP1, GRB10, ERAP1, FRMD4A, HNRNPCL4, SLC35B3, DDX50, CD40, PTN, CCN4, SLC39A8, ZNF880, TNFRSF10A, EPN2, TRIM24, CORO1C, SOX17, SACK1A, HOMER1, SNX5, SPRY1, CCNB1, TRIM50, SLC14A1, ZNF235,
ADAMTSL3, RIMKLB, GBP5, GART, RGS20, KPNA3, SLC35F2, FRMD3, ST3GAL6, TRIM6, MSANTD2, H1-2, ABL2, DENND11, CALCOCO2, KATNBL1, TPX2, DRC10, TSPAN12, TGFBI, CTSC, TANC1, TNFAIP2, NOTCH2, TNFRSF10C,
STEAP1B, STX2, HSD17B6, HS3ST3A1, CBFB, SIGLEC15, DHFR, CD109, NR2C1, GDPD1, ITGA6, ZWINT, ENOX2, ASAP2, ANKRD44, KCNG3, TSPAN5, COL6A3, VIM, PHF21A, IFNGR2, EXOSC8, HTATIP2, MCOLN2, TRHDE,
CPM, RECQL, AKR1B1, SEC14L2, LGSN, CAB39, EVA1A, PPP3CA, TMED8, EFHD2, FOXA2, FAS, SH3GL3, PALLD, INTS7, MBD5, TYW3, TIFA, YEATS4, LPCAT2, CPAP, TIAL1, QTGAL, POC5, GBP3,
HJURP, NSMCE4A, CCN2, VEGFC, ZNF24, PSMB9, LDHB, CPT1C, LIF, LRRFIP1, SLC20A1, ELK3, ELFN2, CKLF, HMCN1, SHOX2, CLMP, DHFR2, PLPP6, CA9, SFRP1, RAD52, CTSS, RBM24, SMAD3,
CNOT8, ANKRD50, SGK2, TBC1D1, PLK4, NXT2, SPAG1, FUT8, SLITRK6, BCAR3, ANXA2R, USP13, GABRE, CCDC68, ATP5F1EP2, SERPINB9, RNF182, ARL5A, AMACR, IST1, RBM43, TMPO, KIAA0040, HMGXB4, OGFOD3,
PMAIP1, PSPH, CALU, SH3RF2, CENPQ, TOMM20, BBS9, CAMK4, CNOT9, ARL4A, RPS6KA5, SDC4, HYLS1, SLC25A46, PIGB, FSTL1, PRSS12, TRIM38, XRCC4, RUVBL1, SETD7, RAD54B, PGK1, MED30, PPFIBP1,
DSE, RHNO1, PFKM, GORAB, BCLAF1, GLI3, SORBS1, ASAP1, CDC37L1, DNAH12, PAPLN, PGM2, TPD52, ETFDH, PSTPIP2, NFKBIA, PLAT, PROM2, MCTS1, CDK12, ORC2, IL27RA, SPARC, IKBIP, PCOLCE2,
CDV3, MTFP1, ZNF878, CSTF3, RASSF4, BTG3, HP1BP3, AOX1, SNAI2, SDHAF3, TMEM163, PLPP3, GTF2F2, STK17B, CASP1, SYNCRIP, LRCH1, CRLF3, GNAS, ITSN1, DOCK10, SPICE1, TNFRSF11A, NREP, TMED4,
HOXA1, CDH18, DUT, MCCC1, TMSB15A, MMD, NUF2, FBXO5, AVL9, SLCO1B3, RECK, RRAS2, ATF7, NECTIN3, FBXO32, EIF1, NUDT13, CENPK, CIT, CETN3, CCDC9B, MSX1, MTAP, HRH1, ZNF385B,
AURKA, ELL2, KIF4A, TBCE, RMDN1, QPRT, AFAP1L2, NET1, FBXO45, SHROOM3, KLHL13, PPM1D, ANKDD1A, SGCE, COL8A1, EPG5, COQ2, SMARCC2, GLRX, DOCK5, RUNDC3B, ASL, IFIH1

Study: PMC4486168
